Gene set: spleen
Species: Homo sapiens
Database: Harmonizome dataset TISSUES Curated Tissue Protein Expression Evidence Scores
Description: A highly vascular ductless organ that is located in the left abdominal region near the stomach or intestine of most vertebrates and is concerned with final destruction of red blood cells, filtration and storage of blood, and production of lymphocytes. (BRENDA Tissue and Enzyme Source Ontology, BTO_0001281)
Set type: tissue
Association: protein-tissue associations by integrating evidence from manual literature curation
Measurement: association by literature curation

Genes (716):
VOPP1, DGCR6L, CCL22, DERL2, KHDRBS2, NUBP1, SIGLEC8, GLMP, ELMOD3, CLEC6A, LTF, H2AC16, ZNF563, PRF1, EXOC3, GPR137B, NCR3, H1-2, SLC43A2, PLEK, FKBP11, H2BC10, LAG3, DRD5, H1-4,
CRYAA, ADGRG5, PLA2G7, GAB3, MRPS25, FBF1, GINS2, ABHD17AP1, IMPDH2, CNDP2, RBBP6, PRRC1, NBEAL2, MS4A4A, H3C4, PKN2, ZBP1, PLA2G2D, H2BC8, CD22, SDK1, AMOTL1, CD163, TCAF2, DEFA1,
GAS6, TCEA3, CETP, EED, KLHL6, DDX52, SLFN11, FRMD1, L3MBTL2, LARP7, IKZF3, TAF1C, HS3ST3A1, H3C10, CISD1, INPP5J, GPRASP2, NKX2-5, DPP9, ZKSCAN1, SUDS3, PPARD, MELK, DSTYK, ADAM8,
PLEKHG5, TRAF1, ZNF614, SPOCD1, NOS3, NR2F2, SLC27A3, ZNF503, PLA2G2F, RPL37A, SEPTIN10, APOBEC3F, FUCA1, MED15, BLOC1S5, TMCO6, GGPS1, SIGLEC1, RNF213, SYNE1, UBTD2, GTF3C5, DEDD, NUDCD1, SULT1E1,
P2RY13, LAPTM5, LPCAT1, TIGIT, GEMIN5, FYRD1, TANK, MRPS15, KCNMB3, CHTF18, NSD3, ZNF444, TNFRSF19, SIGLEC7, OSBPL5, HLA-DPB1, CMC2, SLC35H1, DYSF, BMF, ZMIZ2, CCDC106, H2AC17, AIM2, PDPK1,
RHOT2, CCP110, IRF7, MSLN, JADE2, RIC1, CCDC88B, SERPINA9, RELT, DOCK8, SPINK1, PM20D1, CTSC, DENND1A, H1-5, ARHGAP24, EXOC3L1, MAPK8IP3, SDHAF3, H3C7, ARL11, CRLF2, BCORL1, ATAD2, SWSAP1,
UNC93A, RNASET2, XAB2, NSD2, TAOK3, LAT2, SCAF1, SNORD118, BMP5, RPP21, SSPN, H3C13, NSMCE3, MPEG1, PRMT2IP, USP3, H3C15, EGFLAM, SLAMF7, ARHGEF5, CRKL, CD52, CLDN19, LGALS1, ITPR1,
ARHGAP30, TRIM28, LEFTY1, IL4I1, SLC38A11, TRIM56, HSD17B4, CEACAM8, MYD88, DEFA3, PAX5, CRTC3, GYPC, TBK1, IL23A, NCF1C, KIR3DX1, CXCL16, IFNLR1, CASP7, PDCL3, ZFTRAF1, NXT2, CYB5R5, MTO1,
ALDH9A1, NCF1, UBD, H3C8, ZNF17, CCL21, ST6GAL1, LEMD2, CNOT12, AP4M1, SLC49A3, POU2AF1, STK40, FHOD1, FGD2, RRN3, KLF2, PEAK1, BABAM1, SLC9A9, ADGRA2, GIMAP1, BOC, HAPLN3, UBE2J1,
GOLT1B, DENND2B, VPREB3, LOXL2, CXCR4, CXCL6, TLR4, NLRC5, NRBF2, AMER1, FCMR, HDAC3, PRMT7, ZNF587, CDC20, TBX5, SERPINI2, SYNE2, UCP2, LAMTOR3, IL17RC, BRAT1, LY9, HSH2D, CCNG2,
PLAAT4, ANXA11, CCL18, U2AF1, SNED1, LAMC3, CD19, S100A4, FAM13A, WASHC2A, FLNA, SPINK8, TCF4, CFAP251, TAGAP, MLLT6, MIR4315-1, IFNA5, NTHL1, CELF6, SP110, GTF2IRD1, PDLIM2, ZNF713, H2BC7,
PIK3R5, PLEKHG4, H2AC11, PEAR1, CD72, DGCR6, RAD52, FAM110B, GAREM2, ESF1, RSF1, PGGHG, CCNA1, TNFRSF11A, TMEM150C, COL16A1, MYLK4, ZNF710, MIR4315-2, CCRL2, METTL5, TNFRSF14, ESAM, SIRT6, FCRL4,
SNX29, PDCD4, TRUB1, JUND, INMT, TNPO1, CYSLTR1, CFP, CNR2, NLRC3, TNFSF13, NDRG3, TNFRSF13B, HCLS1, NR0B2, GJA4, RAB6A, IRAK4, SCIMP, ITGAD, PLEKHG2, TBX6, CAMK2N2, KCNJ11, CASP2,
BBS12, DOLK, ANO9, CCNL2, CCNI, EIF3K, ARHGEF40, CKAP4, TPD52, CD68, TNS3, FBXO8, H2BC6, CTNS, MICALL2, RPE, ZNF521, RNF31, SLC12A7, RSL24D1, PCDH18, LPXN, CR2, CMTM4, B2M,
ALLC, SPATA13, FGD5, RAB3GAP2, FYCO1, CHD8, UBIAD1, ACP5, NKX2-3, PAPLN, MAN2B1, PRELP, PLA2G2A, ZSCAN25, SP2, TMC8, AURKB, ZNF180, ZFY, EXOG, CCL14, ITGA2B, ALPK1, LILRA4, RASAL3,
A2M, NDRG4, RAPGEF1, CCL3L1, ACAD9, LAS1L, FCRL6, TMUB1, APOBEC3D, PIDD1, DGLUCY, RBL2, GPBAR1, TMC6, OGFR, CNPY3, GZMM, MYO1G, PDE9A, GDPD2, PLCG2, H3C12, TNFSF14, ZFP37, RHBDF2,
CARD16, TLR10, GRAP2, HBZ, COP1, TNFRSF10C, CYP7B1, IGFBP3, DNALI1, TRAF2, PADI4, NUDT2, MSANTD4, SLIRP, AMMECR1, RIN3, LTBP3, PMEL, PHLDB2, IFIH1, CFD, DENND6A, COL1A1, AGPAT4, OSTC,
MYO7B, SIK1, CTSD, PRAG1, PEF1, ADCY4, PPP1R3E, FUNDC2, CLEC7A, DNAH1, SLC38A12, CCDC3, PTEN, STARD3, GNA14, UCKL1, TNFRSF10B, BUB3, MOB3C, KCNK17, ZSWIM4, MBTPS1, MICAL1, HBA2, MPZL2,
SAP25, ABCA7, RBP5, CASP10, GSTK1, ARHGAP9, GIMAP8, USHBP1, CALCOCO1, MS4A7, NOX5, CARMIL3, MEGF6, PCID2, VAV1, SIGLEC15, ARHGAP1, NAA16, METRNL, SEMA3G, C10orf105, EMP3, MTIF3, GPR18, CASP5,
MAP3K11, UNC13D, STON2, TSNAX, ABCA6, CD53, POLQ, PLAC8, LRRC25, H3C14, RABIF, ZNF789, RASA2, PARVG, ARL6IP5, DOCK6, ZDHHC4, MMD, CDIP1, JAML, DNASE1L3, H2AC15, PNPLA7, SH3RF3, TRIM68,
OLFML3, AASDHPPT, KLRG1, CCL19, LILRB2, APOC3, IRF3, UBR4, S1PR4, IRF4, ZNF598, H1-3, GANC, FLCN, PPY, AP1S2, HBB, FZD5, SIRT7, PIK3AP1, NPPB, PLCH2, AKAP5, C1QA, ARHGAP19,
DOT1L, QTRT1, LGALS9, MSTO1, TADA2A, WDR81, C16orf54, GGT7, PLEKHG3, EHBP1L1, ENY2, PSME1, LSM3, GRIP2, SSR4, MIGA2, TNFSF13B, ABCC10, SHROOM3, CDH16, BCL2L11, CTSK, GPR132, SPN, CD5L,
SEC31A, ATG16L2, NPIPB3, KLHL21, IFIT5, SLC46A1, PHB2, KNDC1, ANXA9, GLRX, GALNT10, SEPTIN1, TMEM259, AKNA, SLC37A2, CD79B, GPN1, HBA1, P2RX5, CPLX3, CEP192, CNGA1, H3C3, CLEC2A, TIRAP,
KANK2, LUZP1, HMCES, IMPDH1, FLT3LG, HSPD1, FIZ1, EMP2, DUSP22, IFFO2, BLK, GLRX3, MREG, SMIM8, SREBF1, GBP4, KLRK1, AFAP1L1, HSPBP1, EME2, ZSCAN18, PIGO, RPS7, PCYOX1L, PCNX2,
ALDH16A1, CLEC17A, MYO1F, NUDT9, CA1, MVB12B, NIBAN1, TNFAIP6, RND3, SZT2, ICMT, THEMIS, CDNF, TP53RK, KDM2A, HELB, ADAM19, TAP2, SMAD2, H3C11, MOV10, DNAJC5, NEK9, COL8A2, NECAP2,
H2BC4, CD2, CCR4, TRIM17, AFF3, RASGRP2, NR5A1, SNAPC5, RB1CC1, ZZZ3, APOBEC3G, FAM162A, C1RL, SLC11A1, H3C1, IL7R, HCAR1, POLK, SGCA, PLVAP, HPN, STAB2, MYNN, ZBTB18, KGD4,
H2AC13, H3C6, ANKRD27, USP47, MAPK7, SBNO2, NFAM1, BBS9, HCK, NUP210, MS4A6A, CHIT1, ZNF542P, MIB2, GPN3, BCL10, CGAS, VASP, MYL4, ICOSLG, ABHD17A, RNF13, CCNG1, VMP1, ZNF527,
WDFY4, FRZB, VSTM1, CSNK1D, LY86, ZNF160, CNST, ALKBH5, SULT1C2, SAMD9L, ERLIN1, TTYH3, VSIR, DEFA1B, MRAS, STK16, SIGLEC10, H3C2, ITGB2, ACOT2, VPS29, SASH3, TNFSF12, POLR1B, SLC17A9,
CPSF6, NSL1, SHANK3, SH2D1B, LTB, DNHD1, SLAMF6, DHX38, RPP14, TMEM60, PPP1R16A, EIF3M, LILRB5, TRA2B, RAB11FIP1, CCL15
